Organism: Drosophila melanogaster
Source: Alliance of Genome Resources disease annotations
Evidence codes: IEA electronic annotation

Associated genes (1):
- Gpxl (Glutathione peroxidase-like): implicated via orthology, IEA based on GPX3 (Hsa)

Disease: intracranial sinus thrombosis
Formation or presence of a blood clot (THROMBUS) in the CRANIAL SINUSES, large endothelium-lined venous channels situated within the SKULL. Intracranial sinuses, also called cranial venous sinuses, include the superior sagittal, cavernous, lateral, petrous sinuses, and many others. Cranial sinus thrombosis can lead to severe HEADACHE; SEIZURE; and other neurological defects.
Identifier: DOID:3572
Synonyms: cerebral sinovenous thrombosis; Cranial Sinus Thromboses; Cranial Sinus Thrombosis; Cranial Venous Sinus Thrombosis; CSVT; Intracranial Sinus Thrombophlebitis
Parent terms: is a intracranial thrombosis
